Charcot-Marie-Tooth disease axonal type 2U
Rattus norvegicus, Rat Genome Database disease ontology annotations

A Charcot-Marie-Tooth disease type 2 that has material basis in heterozygous mutation in the MARS gene on chromosome 12q13.

Identifier: DOID:0110173
Synonyms: autosomal dominant axonal Charcot-Marie-Tooth disease type 2U; autosomal dominant Charcot-Marie-Tooth disease type 2U; CHARCOT-MARIE-TOOTH NEUROPATHY, TYPE 2U; CMT2U
Parent terms: is a Charcot-Marie-Tooth disease type 2; is a autosomal dominant disease
Evidence codes: ISO sequence orthology

Genes annotated directly (1):
- Mars1 (methionyl-tRNA synthetase 1): ISO from OMIM; ISO from ClinVar PMID:16199547
